Organism: Homo sapiens
Source: ChEA3 tissue library, adipose
Content: genes co-expressed with the factor in samples of this tissue

Co-expressed genes (300):
ELMOD2 LMBRD2 ATAD1 TFAM ZBTB6 OTUD6B TRIM23 EXOC5 CUL5 ARL5A ARB2A CMTR2 ETAA1 FPGT MAP3K7 LRRC40 ZNF12 RPE TMX3 RBAK ZBTB33 KRR1 SMARCAD1 FBXO28 APPBP2
TTC33 CGGBP1 DCAF17 TBK1 ABHD13 DNAJB14 NAA30 SLC30A9 RANBP6 AGPS TSNAX KLHL28 CPNE3 ZBTB1 STAM2 UTP23 FYTTD1 ZBTB41 ZNF354C HCFC2 ARL6 TRMT1L LIG4 KIAA1586 RNF170
ITCH ZNF146 BMI1 MYNN ANKIB1 RAB33B C2orf69 ZNF501 AP1AR SIKE1 RLIG1 ABCD3 PDIK1L PRPF40A SNX14 PPP4R2 ANKRD13C MSANTD4 TRMT11 ABRAXAS2 TBC1D23 CUL2 BTBD1 PTAR1 FAM8A1
SNRNP48 ZNF24 SOCS4 METTL14 VEZT UFM1 CHIC1 DNAJC24 VPS37A ZNF181 ZFR ZBTB11 SLC25A46 COIL LZIC ATE1 G2E3 SLC30A6 SLC35A5 ASB7 LTN1 ATF2 UFL1 YES1 ZNF597
CDC40 KLHL20 USO1 NUP54 FHIP2A FKTN CDC27 ACAP2 ZMYM1 CEP120 DCUN1D4 PRKD3 THAP1 EFR3A DESI2 TWF1 AZI2 WASHC4 CASD1 NBN FAM217B FASTKD2 MBLAC2 HSF2 ATP6V1C1
FAR1 MIB1 GUF1 HAUS6 EDEM3 MTREX CHMP2B EXOC8 INTS2 AKAP10 RAB3GAP1 PTER NOC3L REEP3 ABCB10 TM9SF3 MAPK8 SEPSECS RPAP3 SREK1IP1 ACTR6 TMED10 DCPH1 ERGIC2 CLCN3
ZNF230 CHM TMEM181 ARL1 FAM20B SPAST IMPACT ZNF260 ARHGAP12 OXR1 CCDC126 KPNA1 MFSD8 NUDT12 CEP44 TRMT13 SCFD1 C10orf88 BNIP2 TMEM167A UTP14C MICU2 NAPEPLD ZNF92 SOCS6
SAXO6 ALG6 NUDT21 POLR2M YME1L1 RAB3GAP2 ZHX1 RBM18 URI1 RBM45 SMAD5 ODR4 STYX CLIP4 PDS5A PGGT1B BIRC2 SLC26A2 RPRD1A PDCD6IP USP38 EIF2S1 CHUK RB1CC1 ARMCX5
PNPLA8 CAND1 TBL1XR1 MTMR6 POLR2B CBR4 XPO4 SKIC3 EEF1AKMT2 SLC30A1 SACM1L DNM1L RECQL AASDH TBCEL TOMM70 BBS7 BLZF1 UHMK1 NAA50 IBTK TMA16 TIPRL COMMD2 GNG12
MIER3 VCPKMT MTFR1 ATP2C1 ZNF148 SENP6 TMEM106B ZUP1 WDR5B ZZZ3 LAMTOR3 BET1 TAF1B SPIN1 ZCCHC10 MTDH DCLRE1A EFCAB7 CNIH1 XIAP ZFP91 PREPL AP5M1 ANKRA2 MOB1B
BIVM GTPBP10 CAAP1 DHX29 TRAPPC13 SCYL2 ATG4C RBBP9 RIMOC1 DENR USP47 SGPP1 ARMC1 FAM114A2 KLHL9 ZNF197 TRIQK ZMPSTE24 TMEM168 KIF5B DIS3 TMEM47 ATP11C TRMT10A KATNBL1
MAGOHB PCGF6 MOB4 SLC25A40 SSR1 JRKL PMS1 MAP3K2 KCTD9 SEL1L CDC50A SRPK2 USP1 RP2 C11orf58 ZNF420 ZMYM5 BBS10 TDG DPP8 MED7 PKN2 PHAX BRCC3 APPL1

Transcription factor: ZNF770 (zinc finger protein 770)
